Organism: Homo sapiens
Source: TFLink, small- and large-scale evidence

Targets (544):
ABCA10, ABTB2, ACSBG2, ACTG1, ACTN2, ACYP2, ADARB1, ADCY6, ADGRE2, ADIPOR2, AGK, AHDC1, AIF1L, AKR1A1, ALK, ALMS1, ANGEL1, ANKRD17, ANO7, ANXA2, AP1AR, APCDD1, ARFGEF3, ARHGEF1, ARHGEF12,
ARID2, ASAP3, ASCC1, ATE1, ATF3, ATL2, ATN1, ATP2A1, ATP2A2, ATXN2L, ATXN7L1, ATXN7L3, AXIN2, B4GALNT4, BACH2, BAZ2B, BCORL1, BFSP1, BMI1, BMP2K, BNIP1, BRD2, BRD7, BTBD2, BZW1,
C11orf86, C12orf42, C14orf119, C1orf159, C1RL, C2, C3, C5AR1, C6orf136, C8orf58, CACNA1A, CACNA1I, CALM1, CALM2, CALM3, CALML4, CAMKMT, CAPS2, CARHSP1, CARINH, CBFA2T2, CCNI, CDC25C, CDCA7, CDK5RAP1,
CDV3, CENPN, CENPT, CEP350, CFAP251, CGGBP1, CHD5, CHEK2, CHRD, CLIC5, CLIP1, CLLU1-AS1, CLOCK, CLPX, CLSTN3, CNOT12, CNTN5, COG4, COL16A1, COMT, COPG1, CPM, CREM, CRTAP, CRYGS,
CSNK1E, CTDNEP1, CXXC5, CYP21A2, CYP2F1, DCBLD2, DCTN2, DDI2, DDX39A, DDX3X, DDX6, DEDD, DGAT2, DHRS13, DHX9, DICER1, DIO2, DIPK2A, DLG4, DNAJB2, DNAJC5B, DNAJC6, DOCK6, DOK4, DPY19L4,
DSTN, DUSP16, DUSP2, DUX4, EEF1A1, EEF1D, EHMT1, EHMT2, EIF4A1, EIF4E, EIF4G2, EIF5A, ELN, ELOVL1, ELP5, EMB, EMX2, ENDOV, EPC2, EPS8, ERBIN, ERICH6, EVI5, EYS, FA2H,
FAH, FAM174B, FAM241B, FAM53C, FASTKD2, FBH1, FBN2, FGF1, FGF2, FGGY, FLT3LG, FOXE3, FOXK1, FOXK2, FRS2, FSCN2, FTH1, GAD1, GAS6, GATA6, GATAD2B, GBX1, GCNT3, GDE1, GET3,
GFI1B, GLIPR1L2, GLUD1, GLUL, GPATCH2L, GPBP1L1, GPR162, GPR19, GSN, GTF2A1, GTF3C1, H1-4, H2AC11, H2AC12, H2BC11, H2BC12, HAPSTR1, HDDC2, HDGF, HEXIM1, HGSNAT, HIRA, HJV, HMCN2, HMGA1,
HMGB1, HNRNPF, HOXB5, HSP90AB1, HSPA1A, HSPA1B, HTR1A, HUNK, IGF2BP3, IL11RA, IL6R, ILF3, INPP5A, INTS6, INTS7, INVS, IPO4, IRX4, ITGA9, ITPRID2, JSRP1, KAT6A, KAT6B, KCNH6, KCNK15,
KCNU1, KCTD15, KDM4C, KIF9, KLF6, KLK3, KMT2A, KMT2C, KPNA2, KPNB1, KREMEN1, LAMC1, LAMTOR1, LASP1, LMBR1, LMNA, LOXL3, LPP, LRIF1, MAF1, MAGEB1, MALSU1, MAML3, MAMSTR, MANF,
MAP1S, MAP2K5, MAP3K13, MAPKAPK3, MARCHF4, MARCHF9, MARCKSL1, MAT2A, MATR3, MBD6, MCF2L, MCL1, MECOM, MECP2, MED13L, MED6, MEF2C, MEPCE, METTL15, METTL22, MEX3A, MFSD11, MGST3, MICAL3, MICB,
MKNK2, MME, MMP26, MON2, MORF4L1, MRPL14, MRPL40, MRPL44, MRPS21, MSH2, MSL1, MT-ND5, MYBL2, MYLIP, MYLK, MYO7B, MYOM2, MYRFL, N4BP2L2, NAE1, NALF1, NAP1L5, NCAPG2, NCBP3, NDUFAF6,
NDUFS2, NECAB2, NEFH, NFAT5, NFIC, NHLH1, NHSL3, NKX3-1, NME1, NME2, NME6, NOL4L, NPAS2, NPIPB15, NR2F2, NR4A2, NREP, NRXN1, NSD1, NSD3, NSMCE1, NTSR1, NUDT4, NUDT4B, NUP155,
NUP205, NUTF2, OAZ1, OSCAR, P2RX6, P4HB, PABPC1L, PABPN1, PAK2, PALM, PALM3, PALS2, PAM16, PAN2, PAN3, PARD3, PCGF3, PCK2, PECAM1, PHF23, PHKG2, PHLDB1, PIK3C2B, PILRA, PLA2G4C,
PLXNB2, PNP, POLDIP3, POLN, POLR2A, POU2F3, PPIA, PPP2R5C, PRAMEF20, PRDM11, PRELP, PREPL, PRIMPOL, PRKD3, PRMT5, PRMT6, PROCR, PROZ, PSAT1, PSME4, PTGIR, PTGIS, PTX3, PUS1, PYGB,
QSER1, R3HDM2, RAB30, RAP1A, RARG, RBPJL, RBSN, RCAN3, RCOR3, RELB, RER1, RFX3, RGS9, RIC8B, RNASE10, RNASEH2C, RNF125, RNF43, RPL38, RPS20, RPS6KB1, RPS8, RREB1, RUNDC3A, SAR1A,
SATB1, SCAMP5, SCPEP1, SDR39U1, SEC23A, SETD5, SFSWAP, SH3D19, SHARPIN, SHH, SIAH1, SIL1, SIRT5, SKIL, SLC1A4, SLC1A6, SLC22A1, SLC25A12, SLC25A6, SLC27A1, SLC38A2, SLC38A8, SLC39A10, SLCO2B1, SMAD2,
SMARCA2, SMG8, SMG9, SMUG1, SNRPB2, SNX32, SNX33, SORT1, SOX5, SP1, SP3, SPATA20, SPPL2A, SRF, SRRM3, SRSF2, SSH2, ST6GALNAC1, STAT1, STC2, STK31, STRAP, STRN3, STT3A, SUZ12,
SYCP1, SYNCRIP, TARDBP, TC2N, TCEA1, TCF4, TCHHL1, TEAD3, TESMIN, THUMPD2, TIGD5, TLK1, TLK2, TMEM132B, TMEM164, TMEM178A, TMEM62, TMEM63B, TNNC1, TNS1, TOB2, TP53I3, TP53INP2, TPM1, TRABD2B,
TRAPPC9, TRERF1, TRIM13, TRIM2, TRIM9, TRRAP, TSC22D1, TSC22D4, TTC27, TUBB, TULP4, TUT4, TXNRD2, UBAP1, UBB, UBE2C, UBE2E1, UBTD2, USF2, USF3, USP22, USP34, UTP4, VANGL2, VIL1,
VOPP1, VPS13D, VPS41, VPS54, VSNL1, VSTM2L, WASHC3, WDR83, WDR83OS, WSB2, WWP1, XRN1, YJU2, ZACN, ZBED6, ZBTB12, ZBTB4, ZBTB44, ZC3H11A, ZC3H12A, ZCWPW1, ZDHHC14, ZDHHC21, ZEB2, ZFP36L2,
ZIC1, ZIC2, ZNF148, ZNF205, ZNF236, ZNF334, ZNF341, ZNF385D, ZNF444, ZNF490, ZNF512B, ZNF641, ZNF646, ZNF654, ZNF668, ZNF710, ZNF821, ZSCAN9, ZZZ3

Transcription factor: PCBP2 (poly(rC) binding protein 2)
